Organism: Xenopus tropicalis
Source: Alliance of Genome Resources disease annotations
Evidence codes: IEA electronic annotation

Associated genes (1):
- tnrc6a (trinucleotide repeat containing 6A): implicated via orthology, IEA based on TNRC6A (Hsa)

Disease: familial adult myoclonic epilepsy 6
A familial adult myoclonic epilepsy that has material basis in a heterozygous 5-bp repeat expansion in the TNRC6A gene on chromosome 16p12.1.
Identifier: DOID:0111696
Synonyms: BAFME6; benign adult familial myoclonic epilepsy 6; FAME6; familial cortical myoclonic tremor and epilepsy 6; familial cortical myoclonic tremor with epilepsy 6; FCMTE6
Parent terms: is a autosomal dominant disease; is a familial adult myoclonic epilepsy
